Organism: Homo sapiens
Source: Harmonizome dataset HMDB Metabolites of Enzymes
Set type: metabolite
Association: protein-metabolite associations by manual literature curation
Measurement: association by literature curation

Genes (42):
- ABHD4 (abhydrolase domain containing 4, N-acyl phospholipase B)
- ATP10A (ATPase phospholipid transporting 10A (putative))
- ATP10B (ATPase phospholipid transporting 10B (putative))
- ATP10D (ATPase phospholipid transporting 10D (putative))
- ATP11A (ATPase phospholipid transporting 11A)
- ATP11B (ATPase phospholipid transporting 11B (putative))
- ATP11C (ATPase phospholipid transporting 11C (ATP11C blood group))
- ATP8A1 (ATPase phospholipid transporting 8A1)
- ATP8A2 (ATPase phospholipid transporting 8A2)
- ATP8B1 (ATPase phospholipid transporting 8B1)
- ATP8B2 (ATPase phospholipid transporting 8B2)
- ATP8B3 (ATPase phospholipid transporting 8B3)
- ATP8B4 (ATPase phospholipid transporting 8B4 (putative))
- ATP9A (ATPase phospholipid transporting 9A)
- CEPT1 (choline/ethanolamine phosphotransferase 1)
- NAPEPLD (N-acyl phosphatidylethanolamine phospholipase D)
- PEBP1 (phosphatidylethanolamine binding protein 1)
- PEBP4 (phosphatidylethanolamine binding protein 4)
- PEMT (phosphatidylethanolamine N-methyltransferase)
- PISD (phosphatidylserine decarboxylase)
- PLA2G10 (phospholipase A2 group X)
- PLA2G12B (phospholipase A2 group XIIB)
- PLA2G1B (phospholipase A2 group IB)
- PLA2G2D (phospholipase A2 group IID)
- PLA2G2E (phospholipase A2 group IIE)
- PLA2G2F (phospholipase A2 group IIF)
- PLA2G3 (phospholipase A2 group III)
- PLA2G4A (phospholipase A2 group IVA)
- PLA2G4B (phospholipase A2 group IVB)
- PLA2G5 (phospholipase A2 group V)
- PLA2G6 (phospholipase A2 group VI)
- PLD1 (phospholipase D1)
- PLD2 (phospholipase D2)
- PLD3 (phospholipase D family member 3)
- PLD4 (phospholipase D family member 4)
- PLSCR1 (phospholipid scramblase 1)
- PLSCR2 (phospholipid scramblase 2)
- PLSCR3 (phospholipid scramblase 3)
- PLSCR4 (phospholipid scramblase 4)
- PLSCR5 (phospholipid scramblase family member 5)
- PLTP (phospholipid transfer protein)
- SELENOI (selenoprotein I)

Gene list: PE(18:3(9Z,12Z,15Z)/18:3(6Z,9Z,12Z))
Link: http://www.hmdb.ca/metabolites/HMDB09160
